hereditary sensory and autonomic neuropathy type 9
Homo sapiens, Rat Genome Database disease ontology annotations

A hereditary sensory and autonomic neuropathy characterized by global developmental delay, intellectual disability, hypotonia, dysarthria, abnormal gait, hyporeflexia, and central hypoventilation or apnea that has material basis in homozygous or compound heterozygous mutation in the TECPR2 gene on chromosome 14q32. Additional symptoms due to peripheral neuropathy or autonomic dysfunction are more variable.

Identifier: DOID:0110801
Synonyms: autosomal recessive spastic paraplegia 49; autosomal recessive spastic paraplegia type 49; hereditary sensory and autonomic neuropathy type IX; hereditary sensory and autonomic neuropathy type IX, with developmental delay; hereditary spastic paraplegia 49; HSAN9
Parent terms: is a hereditary sensory and autonomic neuropathy; is a autosomal recessive disease; is a hereditary spastic paraplegia
Evidence codes: IAGP association of genotype and phenotype

Genes annotated directly (1):
- TECPR2 (tectonin beta-propeller repeat containing 2): IAGP from ClinVar; IAGP from OMIM; IAGP from ClinVar PMID:16199547; 4 more
